microRNA set: GO0043568 positive regulation of insulin like growth factor receptor signaling pathway
Species: Rattus norvegicus
Database: miEAA, miRWalk GO mature

microRNAs (3):
- rno-miR-1-3p
- rno-miR-206-3p
- rno-miR-320-3p
